Organism: Homo sapiens
Source: Enrichr library ENCODE and ChEA Consensus TFs from ChIP-X
Set type: target genes near binding peaks of a transcription factor in ChIP experiments

Genes (1294):
AAK1, ABCC1, ABCC5, ABHD2, ABHD5, ABHD6, ABLIM1, ABR, ACADM, ACKR3, ACOX1, ACSL1, ACSL3, ACTL6A, ACTR3, ADAMTS10, ADARB1, ADARB2, ADAT3, ADCK5, ADCY7, ADD3, ADGRE5, ADGRG1, ADGRG5,
ADIPOR1, ADIPOR2, ADNP2, AEBP1, AEBP2, AFF4, AFTPH, AGAP2, AGFG2, AGPAT3, AGPAT5, AGRP, AGTR1, AHSA2P, AK8, AKR1A1, AKT1S1, ALAD, ALDH16A1, ALDOA, ALG3, ALOX5AP, AMDHD2, AMZ2, ANK2,
ANKLE2, ANKMY1, ANKRD13A, ANKRD13D, ANKRD35, ANKRD46, ANKRD54, ANKRD63, ANO6, ANTKMT, ANXA6, ANXA9, AOAH, AP2A2, AP2S1, AP5S1, APH1A, API5, APOL6, AQP9, ARAP1, ARFIP1, ARFRP1, ARHGAP18, ARHGAP27,
ARHGAP30, ARHGAP39, ARHGAP45, ARHGAP6, ARHGAP9, ARHGEF12, ARHGEF18, ARHGEF2, ARHGEF3, ARID1A, ARID3A, ARID3B, ARID5A, ARL4C, ARL8B, ARMC7, ARMC9, ARPC3, ARPC5L, ARPP19, ARRB1, ARRDC2, ASPH, ATF6, ATG101,
ATG4C, ATG5, ATOH8, ATP11B, ATP13A2, ATP1B1, ATP2A3, ATP5F1D, ATP6V0A1, ATP6V0A2, ATP6V0B, AUNIP, B3GLCT, B3GNT2, B3GNT7, B4GALNT4, B4GALT7, BAIAP2, BANP, BATF, BAX, BBC3, BCDIN3D, BCL2L11, BCL3,
BCL7C, BCL9L, BET1L, BHLHE40, BID, BLZF1, BNIP2, BRD2, BRINP1, BTBD19, BTBD9, BTG2, BTRC, BZW1, C1GALT1, C1orf105, C2CD2, C2CD5, C5AR1, CA5A, CABP1, CACNA1I, CAGE1, CALHM2, CALM1,
CALML5, CAMK2B, CAMKMT, CAMSAP2, CAND1, CAPN10, CAPN7, CARD10, CASKIN2, CASP8, CASS4, CATSPERD, CBFA2T3, CBLL1, CBX2, CCAR2, CCDC112, CCDC12, CCDC134, CCDC148, CCDC157, CCDC28A, CCDC57, CCDC59, CCDC9,
CCL1, CCND3, CCNI, CCNT2, CCP110, CCPG1, CCR2, CCT7, CD163L1, CD164, CD1A, CD276, CD28, CD300A, CD34, CD3D, CD3E, CD48, CD69, CD7, CD72, CD81, CDC42EP1, CDC42SE1, CDCA5,
CDCA7, CDCP2, CDH12, CDIP1, CDK13, CDKN1B, CDKN2D, CDT1, CELF2, CENPU, CEP135, CEP44, CEP68, CEP70, CERS2, CERS4, CFLAR, CHCHD2, CHD2, CHD3, CHD9, CHI3L2, CHIC2, CIAO2A, CIAO2B,
CILK1, CIPC, CITED2, CKS2, CLASP1, CLDN10, CLDN9, CLIC4, CLK3, CLPB, CLTC, CMIP, CNBP, CNNM2, CNOT11, CNOT4, CNOT8, CNPY3, CNR2, COG3, COMMD1, COPS4, CORO6, COTL1, CPB1,
CPEB4, CPNE2, CPT1A, CRADD, CREB3, CREBBP, CREM, CRY1, CSAD, CSF2RA, CSF2RB, CSNK1D, CSPP1, CSTF2T, CTDP1, CTH, CTNNB1, CTNND1, CTSD, CTSE, CTSL, CTTN, CTU1, CUEDC1, CXXC5,
CYFIP2, CYP24A1, CYP51A1, CYTH4, DAD1, DAP, DAPK1, DARS2, DCAF1, DCAF6, DCPH1, DDX23, DDX3X, DDX42, DDX50, DDX59, DEAF1, DEF6, DEK, DENND10, DENND2D, DERL2, DERL3, DFFA, DGKZ,
DHCR24, DHRS3, DIABLO, DLGAP2, DLX2, DMTF1, DMTN, DMWD, DNAH17, DNAH2, DNAJA3, DNAJB1, DNAJB6, DNAJC28, DNAJC5B, DNMBP, DNTT, DOCK8, DOHH, DOK2, DPAGT1, DRC8, DTNB, DUS3L, DUSP1,
DUSP28, DUSP4, DUSP6, DYNC1I2, DYNC2LI1, DYNLL1, DYNLT4, E2F2, E2F4, EDC4, EED, EEIG2, EGFL7, EGR1, EHBP1, EHD2, EIF1B, EIF3J, EIF4E, EIF4ENIF1, EIF5A, ELF4, ELL, ELMO1, ELOVL6,
ELP2, EMC8, EMID1, EMP3, ENO1, ENOX2, ENTR1, ENTREP3, EPC1, EPHA1, EPHB2, EPRS1, ERBIN, ERMARD, ERMN, ESRP2, ESYT1, ETNK1, ETV3, ETV6, EVI2A, EVI2B, EVL, EXD2, EXOSC7,
EZH1, F11R, F2R, F2RL3, FADD, FADS1, FAM107B, FAM117A, FAM13B, FAM161A, FAM168B, FAM193A, FAM216A, FAM32A, FANCC, FANCM, FBRS, FBXO11, FBXO34, FBXO8, FBXW5, FBXW8, FCER1G, FCGRT, FCRLB,
FEM1A, FFAR2, FGF8, FGR, FHOD1, FKBP1A, FLT1, FLYWCH2, FNBP1, FNIP2, FOS, FOXN2, FOXS1, FRMD4A, FRY, FTH1, FTL, FTSJ3, FUS, FUT2BP, FUT8, FYB1, FYN, FYTTD1, GADD45A,
GALR3, GARIN1B, GAS7, GATAD1, GATC, GBA2, GBX1, GCLC, GCNT2, GEMIN7, GFI1B, GGNBP2, GGT1, GLG1, GLI1, GLIPR1, GLOD4, GMFG, GNA11, GNAI2, GNAQ, GNAS, GNAS-AS1, GNG7, GOLGA2,
GOLGA5, GP1BA, GP9, GPATCH8, GPBP1, GPD2, GPR12, GPR148, GPR68, GPSM1, GPSM3, GRAMD1B, GRB10, GRB2, GRHL2, GRHL3, GRHPR, GRK5, GRM4, GSE1, GSK3A, GSPT2, GSR, GTF2A1, GTF2I,
GTPBP3, GUK1, H1-2, H2AC12, H2AC25, H2AX, H2AZ2, H2BC26, H3-3A, H3C2, H4C12, H4C5, HAAO, HAO1, HCFC2, HCST, HDGF, HEBP1, HELLS, HERC5, HES1, HEXIM1, HEXIM2, HEY1, HILPDA,
HIPK1, HMG20A, HMGA1, HMGN1, HMGXB3, HNRNPA0, HNRNPL, HNRNPUL1, HPCAL1, HPS4, HSPA8, HSPBP1, ICA1, ICAM2, ID2, ID3, IDE, IER2, IER5, IFI16, IFNAR2, IFRD2, IGF2BP3, IGFBP7, IGLL1,
IKZF1, IL10, IL10RA, IL12RB1, IL17RA, IL18RAP, IL21R, IL6R, IL6ST, IL9R, ILKAP, IMPDH2, ING4, ING5, INPP5F, INSIG1, INSIG2, INTS10, IPO9, IQGAP2, IRAG1, IRF2BP2, IRF9, ITGA1, ITGA4,
ITGA5, ITGAL, ITGB2, ITGB7, ITPK1, ITPR2, ITPRIP, IZUMO4, JADE1, JAG2, JARID2, JUNB, KAT2B, KAT5, KAT7, KBTBD6, KCNA3, KCNAB2, KCTD10, KCTD20, KDM1A, KIAA0232, KIAA1549, KIAA2013, KIF13B,
KIF7, KIF9, KIFAP3, KISS1, KISS1R, KLF11, KLF12, KLF13, KLF6, KMT2E, KMT5B, KNL1, KPNA4, KPNB1, KRABD3, KREMEN1, KRIT1, KRTCAP2, LAMC1, LAMP1, LAMTOR1, LAPTM5, LARP1B, LAT, LAT2,
LATS1, LBR, LBX1, LCN12, LCP1, LCP2, LDHB, LDLRAD4, LEF1, LETM1, LGALS1, LGALS2, LGALS3, LGMN, LHX2, LIF, LIMD2, LIN28A, LIPE, LMF1, LMO2, LOC153684, LOXHD1, LPXN, LRP8,
LRRC25, LRRC27, LRRC32, LRRC8B, LRRC8C, LRRC8D, LRRFIP2, LSM14B, LTC4S, LY6E, LYL1, LYST, LZTS2, MAD2L1BP, MAF1, MAFK, MAGIX, MAP1LC3B, MAP2K2, MAP3K2, MAP3K20, MAP3K6, MAP3K8, MAP4K4, MAPK7,
MAPRE2, MARCHF10, MATK, MC1R, MCF2L, MCFD2, MCM7, MED10, MEF2D, MEN1, METTL3, MFNG, MGAT5, MIA2, MICAL1, MICU2, MIDEAS, MIDN, MINDY2, MIR142, MIR182, MIR26B, MIR339, MIRLET7I, MKNK2,
MKRN3, MLLT11, MLLT6, MMP9, MMS22L, MOAP1, MOB1B, MOB3A, MORC2, MPST, MRPL12, MRPL14, MRPL24, MRPL30, MRPS18A, MRPS6, MSH6, MSL2, MTA1, MTA2, MTFP1, MTG1, MTHFD2, MTHFR, MTMR14,
MTMR4, MTTP, MXRA7, MYL12B, MYO18A, MYO19, MYO1F, NABP1, NAGLU, NAPA, NARS2, NAV3, NBEA, NCAN, NCLN, NCOA4, NCOA5, NDC1, NDFIP1, NDST2, NEIL1, NEK8, NEURL1B, NEURL3, NF2,
NFATC1, NFATC2IP, NFATC4, NFE2, NFE2L1, NFE2L2, NIBAN2, NINJ1, NLRP3, NLRP6, NME1, NMUR1, NOG, NOP14, NOTCH2, NPM1, NPM3, NPRL3, NR2C2AP, NR4A2, NRGN, NRIP1, NSD1, NSFL1C, NSMAF,
NSMCE1, NT5C2, NT5DC3, NT5M, NTN5, NUB1, NUFIP2, NUP153, NUP50, NYNRIN, OCIAD1, OGFOD2, OPA1, OR51B6, OR51M1, ORAI2, ORMDL3, OSBPL3, OSBPL8, OSCP1, OSGIN2, OTOS, OTUD5, OTUD7B, OXR1,
P2RX1, P2RX7, P2RY14, PA2G4, PADI1, PADI2, PAFAH2, PALD1, PALLD, PANK1, PANX1, PARN, PARP16, PCM1, PCNT, PDCD1, PDE10A, PDE3B, PDE4A, PDE4D, PDGFB, PDGFRB, PECAM1, PEG3, PELO,
PGLS, PGM1, PHETA1, PHF12, PHF20, PHF20L1, PHF5A, PHTF1, PI16, PIAS2, PIAS4, PIGL, PIGT, PIH1D1, PIK3CB, PIKFYVE, PILRB, PIM1, PIP5K1A, PJA2, PKIG, PKP4, PLEC, PLEKHB1, PLEKHM3,
PLEKHO2, PNMA1, PNPLA6, POFUT2, POGLUT1, POLG2, POLI, POLR2E, POLR2I, POMP, POMT1, PPA2, PPARGC1A, PPCDC, PPIB, PPIF, PPP1R12A, PPP1R13L, PPP1R16B, PPP1R18, PPP1R9B, PPP2R5A, PPP6R1, PPP6R2, PRCC,
PRDX1, PRF1, PRKACA, PRKAR1A, PRKCA, PRKCI, PRKD2, PRPF31, PRR3, PRR5, PRSS42P, PSD4, PSIP1, PSMA3, PSMA4, PSMC1, PSMD11, PSMD13, PSMG1, PTEN, PTGDS, PTGER3, PTK2, PTP4A2, PTP4A3,
PTPN14, PTPN18, PTPN22, PTPN7, PTPRF, PTS, PTTG1IP, PURB, PWP2, PWWP2B, RAB24, RAB27B, RAB3D, RAB3GAP1, RAB40C, RAB4A, RAB7A, RABL2A, RAD51AP1, RALB, RALGDS, RAMP1, RANBP6, RAP1B, RAP2B,
RAPGEF6, RAPH1, RARA, RASA3, RASAL1, RASAL2, RASGRP2, RASSF5, RBBP5, RBFOX1, RBL2, RBPMS, RBSN, RCAN1, RCC2, RCN2, RCN3, RCOR1, RDH10, RDH13, REEP3, REEP5, RELL1, RELT, RETREG2,
REV3L, REXO2, RFC2, RFXAP, RGS1, RGS10, RGS12, RGS14, RHOG, RICTOR, RINL, RIOK3, RIPOR1, RIPOR2, RMC1, RMI1, RMI2, RNASE4, RNASE6, RNF139, RNF166, RNF19A, RNMT, RORC, RPE,
RPL14, RPL37, RPS15, RPS3A, RPS6KA2, RPS9, RPTOR, RRM1, RSBN1L, RSPH1, RTEL1, RTN4, RUMY1, RUNX1, RUNX2, RXRA, S100A10, S100A11, S100A6, S1PR4, SACK1F, SAMHD1, SAP30, SAPCD1, SARAF,
SASH3, SASS6, SBF2, SC5D, SCAMP4, SCARB2, SCARNA10, SCFD2, SCOC, SCRIB, SCUBE1, SDCCAG8, SDF4, SDHAF1, SEC22C, SEC23B, SEC23IP, SEC24B, SEC31A, SECISBP2, SELPLG, SEMA4D, SEPHS2, SEPTIN9, SERGEF,
SERPINE1, SESN3, SETX, SFR1, SFT2D2, SGO1, SH2B3, SH2D1B, SH2D3C, SH3BGRL3, SH3BP1, SH3BP2, SH3BP5, SH3GLB1, SH3KBP1, SH3TC1, SHISA5, SIK1, SIK3, SIRT5, SIT1, SIVA1, SLA, SLA2, SLAIN2,
SLC11A1, SLC12A9, SLC13A2, SLC15A3, SLC17A7, SLC19A1, SLC25A33, SLC25A51, SLC26A11, SLC26A9, SLC2A1, SLC2A6, SLC31A2, SLC33A2, SLC35B4, SLC35C1, SLC38A1, SLC38A12, SLC38A2, SLC39A9, SLC3A2, SLC41A3, SLC43A3, SLC44A3, SLC4A1,
SLC6A4, SMAD2, SMAD3, SMARCA4, SMARCAL1, SMG1, SMIM17, SNAI3, SNAP91, SNAPC3, SNHG10, SNRNP200, SNRNP25, SNRNP70, SNRPA, SNRPN, SNTB2, SNUPN, SNURF, SNX27, SNX30, SOCS2, SOCS3, SOD2, SOX17,
SOX4, SPAG8, SPN, SPOP, SPRY4, SPTY2D1, SREBF2, SRI, SRPK2, SRRT, SRSF5, SSBP4, SSH1, ST3GAL2, STARD3, STARD4, STAT2, STAT3, STAT5A, STIP1, STK10, STK16, STK17A, STK17B, STK25,
STK38L, STK4, STMN1, STMN3, STN1, STOML1, STRBP, STT3B, STX16, STYK1, SUCLG1, SUMF1, SUPT4H1, SUPT7L, SUSD3, SUSD6, SWT1, SYNRG, SYPL1, TACO1, TAOK3, TAX1BP1, TBATA, TBC1D1, TBCB,
TBCC, TBCEL, TBKBP1, TBL1X, TBX21, TBXAS1, TCEANC2, TCF12, TCTA, TDP2, TECPR2, TEX10, TEX2, TEX9, TFEB, TFIP11, TFPT, TFR2, TGFB1, THOC1, THRAP3, THSD1, THUMPD3, TIPARP, TIPE2,
TKT, TLE4, TLN1, TMBIM4, TMC8, TMCO1, TMED9, TMEM131, TMEM158, TMEM164, TMEM184A, TMEM186, TMEM59, TMEM62, TMEM86B, TMEM87A, TMOD3, TMX4, TNFAIP3, TNFRSF10D, TNFRSF13C, TNFSF14, TNIK, TNIP3, TNK2,
TNNI3K, TNS3, TOR1A, TP53RK, TPM1, TPM4, TRAF2, TRAFD1, TRAPPC10, TRAPPC4, TRAPPC9, TREM1, TREML2, TRERF1, TRIAP1, TRIB1, TRIM17, TRIM8, TSEN15, TSEN54, TSPAN2, TSPAN32, TSPAN4, TSPYL3, TSPYL4,
TTC38, TTYH3, TUBA1C, TUBB2A, TUBB4B, TUBGCP3, TUG1, UBA52, UBAC1, UBC, UBE2D2, UBE2F, UBE2Q1, UBE3B, UBXN10, UGCG, UGGT1, UNC13A, UPP1, USF2, USP30, USP39, VAMP8, VANGL1, VAPA,
VASP, VAV1, VAV2, VAV3, VCL, VEGFC, VPREB1, VPS16, VPS37B, VPS37C, VRK2, VRK3, WAS, WASHC4, WBP1L, WBP2, WDFY3, WDR1, WDR41, WDR5, WDR54, WDR70, WDR81, WDR93, WNK1,
WTAP, XCR1, XKR5, XPC, XXYLT1, YBX3, YPEL3, YPEL5, ZBED4, ZBP1, ZBTB10, ZBTB18, ZBTB3, ZC3H4, ZCCHC2, ZCCHC24, ZCCHC9, ZDHHC3, ZFAT, ZFP36L2, ZFPM1, ZFPM2, ZFYVE9, ZGPAT, ZHX1,
ZHX2, ZMYM4, ZMYND8, ZNF133, ZNF143, ZNF224, ZNF397, ZNF398, ZNF442, ZNF541, ZNF592, ZNF652, ZNF664, ZNF692, ZNF740, ZNRD2, ZNRF2, ZSCAN2, ZYX

Gene set: RUNX1_CHEA
